Signature: Immune_Sillanp04_24genes
Species: Homo sapiens
Database: GeneSigDB
Description: Table 3. Transcripts down-regulated in AIRE positive cells in the microarray experiment The genes are classified according to their role described in the literature. Genes with fold change ranging from 1.5 to 2.0 have been greyed out.
Tissue: Immune
Study organism: Human
Platform: Custom cDNA Array
Source paper: PMID 15482854, Table31

Genes (23):
BUB1, CAPZA1, CCNA2, CCT5, CD84, FCGRT, HCFC1, IRAG2, LGMN, MAP3K7, MAP4K4, NUCB2, PPM1G, PPP1CA, PPP2R5C, RGS13, SEPTIN7, SRP72, STK24, TCEA1, TK1, TNFRSF1A, UBE3A
